methylthiotransferase activity
Drosophila melanogaster, Gene Ontology annotations

Catalysis of the addition of a methylthioether group (-SCH3) to a nucleic acid or protein acceptor.

Identifier: GO:0035596
Synonyms: MTTase
Parent terms: is a alkylthioltransferase activity
Child terms with annotated genes: tRNA-2-methylthio-N(6)-dimethylallyladenosine(37) synthase activity (1); tRNA (N(6)-L-threonylcarbamoyladenosine(37)-C(2))-methylthiotransferase activity (1)
Aspect: molecular function
Evidence codes: IEA electronic annotation

Genes annotated directly (2):
- CG6345 (uncharacterized protein): enables, IEA
- CG6550 (uncharacterized protein): enables, IEA
